# protein-arginine deiminase activity

Organism: Xenopus tropicalis
Source: Gene Ontology annotations
Aspect: molecular function
Evidence codes: IBA biological aspect of ancestor; IEA electronic annotation

Catalysis of the reaction: H2O + L-arginyl-[protein] = L-citrullyl-[protein] + NH4+, resulting in citrullination of the target protein. This reaction is calcium-dependent.

Genes annotated directly (5):
- LOC116412400 (protein-arginine deiminase type-1-like): enables, IEA
- padi1 (protein-arginine deiminase type-1): enables, IEA
- LOC116412329: enables, IBA
- LOC105946182 (protein-arginine deiminase type-1-like): enables, IEA; IBA
- padi2 (peptidyl arginine deiminase 2): enables, IEA; IBA

Identifier: GO:0004668
Parent terms: is a hydrolase activity, acting on carbon-nitrogen (but not peptide) bonds, in linear amidines
